PTPN9 (Homo sapiens): relations recorded in curated interaction databases

PTPN9 interacts with AAR2 (BioGRID) [PMID 27432908]; AGTRAP (IntAct/BioGRID) [PMID 21516116, 25416956, 31515488, 32296183]; ANKHD1 (BioGRID) [PMID 28675297]; AQP6 (IntAct/BioGRID) [PMID 32296183]; ARL13B (IntAct/BioGRID) [PMID 32296183]; ARL6IP1 (IntAct/BioGRID) [PMID 32296183]; ATG9A (BioGRID) [PMID 34369648]; ATP5PF (IntAct/BioGRID) [PMID 32296183]; BSND (IntAct/BioGRID) [PMID 32296183]; C5AR2 (IntAct/BioGRID) [PMID 28514442, 33961781]; C9orf78 (BioGRID) [PMID 35241646]; CALHM4 (IntAct/BioGRID) [PMID 28514442]; CCNF (BioGRID) [PMID 36114006]; CCR2 (IntAct/BioGRID) [PMID 28298427]; CDR1 (IntAct/BioGRID) [PMID 32296183]; CERS4 (IntAct/BioGRID) [PMID 32296183]; CERT1 (BioGRID) [PMID 33961781]; CMTM4 (IntAct/BioGRID) [PMID 32296183]; CMTM5 (IntAct/BioGRID) [PMID 21516116, 25416956, 32296183]; COQ3 (IntAct/BioGRID) [PMID 32296183]; CPLX4 (IntAct/BioGRID) [PMID 32296183]; CREB3 (IntAct/BioGRID) [PMID 21516116, 31515488]; CREB3L1 (IntAct/BioGRID) [PMID 32296183]; CTDP1 (IntAct/BioGRID) [PMID 31240132]; DDX20 (BioGRID) [PMID 27432908].
PTPN9 interacts with DERL2 (IntAct/BioGRID) [PMID 32296183]; EBP (IntAct/BioGRID) [PMID 32296183]; ENO1 (BioGRID) [PMID 22658674]; EYA1 (IntAct/BioGRID) [PMID 28514442, 33961781]; FAM114A2 (IntAct/BioGRID) [PMID 32296183]; FKBP7 (IntAct/BioGRID) [PMID 32296183]; FSIP1 (BioGRID) [PMID 27432908]; GAB1 (IntAct) [PMID 19167335]; GEMIN4 (BioGRID) [PMID 27432908]; GEMIN8 (BioGRID) [PMID 27432908]; GET1 (IntAct/BioGRID) [PMID 32296183]; GHR (IntAct/BioGRID) [PMID 12907755]; GJB1 (IntAct/BioGRID) [PMID 32296183]; GORAB (IntAct/BioGRID) [PMID 32296183]; HSD17B11 (IntAct/BioGRID) [PMID 32296183]; HSD17B13 (IntAct/BioGRID) [PMID 32296183]; LAMTOR1 (BioGRID) [PMID 34079125]; LIME1 (IntAct/BioGRID) [PMID 32296183]; LMNA (BioGRID) [PMID 24623722]; LZTR1 (IntAct/BioGRID) [PMID 27432908, 27880917, 33961781]; MAL2 (IntAct/BioGRID) [PMID 25416956, 31515488]; MDK (IntAct/BioGRID) [PMID 28514442, 33961781]; MOV10 (BioGRID) [PMID 22658674]; MTM1 (BioGRID) [PMID 33961781]; NR3C1 (BioGRID) [PMID 31182584].
PTPN9 interacts with NSF (IntAct/HPRD) [PMID 15322554]; NTRK1 (BioGRID) [PMID 25921289]; NXF1 (BioGRID) [PMID 22658674]; PBX3 (IntAct/BioGRID) [PMID 32296183]; PC (IntAct/BioGRID) [PMID 27880917]; PDCD1 (IntAct/BioGRID) [PMID 28514442, 33961781]; PEX12 (IntAct/BioGRID) [PMID 32296183]; PLEKHA4 (BioGRID) [PMID 31091453]; PLIN3 (IntAct/BioGRID) [PMID 32296183]; PMPCA (BioGRID) [PMID 27432908]; PPP6R3 (BioGRID) [PMID 28675297]; PRKN (BioGRID) [PMID 35256949]; PSMD12 (BioGRID) [PMID 28675297]; QTRT2 (BioGRID) [PMID 28675297]; RAB4A (BioGRID) [PMID 34079125]; RAD51C (IntAct/BioGRID) [PMID 28514442, 33961781]; RCN2 (BioGRID) [PMID 28675297]; REEP6 (IntAct/BioGRID) [PMID 25416956, 32296183]; RTN3 (IntAct/BioGRID/HPRD) [PMID 16189514, 25416956, 31515488, 32296183]; SCAMP1 (IntAct/BioGRID) [PMID 32296183]; SLC16A13 (IntAct/BioGRID) [PMID 32296183]; SLC30A8 (IntAct/BioGRID) [PMID 32296183]; SLC39A7 (BioGRID) [PMID 27432908]; SLC7A1 (IntAct/BioGRID) [PMID 32296183]; SMN1 (BioGRID) [PMID 27432908].
PTPN9 interacts with SMN2 (BioGRID) [PMID 27432908]; SPAG4 (IntAct/BioGRID) [PMID 32296183]; STIP1 (BioGRID) [PMID 28675297]; STRAP (BioGRID) [PMID 27432908]; STX6 (HPRD) [PMID 15322554]; STX7 (BioGRID) [PMID 33112705]; STX8 (BioGRID) [PMID 33112705]; SYP (IntAct/BioGRID) [PMID 32296183]; TMCO2 (IntAct/BioGRID) [PMID 32296183]; TMEM80 (IntAct/BioGRID) [PMID 32296183]; TMEM86B (IntAct/BioGRID) [PMID 32296183]; TMT1A (BioGRID) [PMID 34079125]; TMX2 (IntAct/BioGRID) [PMID 32296183]; TP53BP1 (BioGRID) [PMID 22990118]; TRIM67 (BioGRID) [PMID 36215168]; TTPAL (BioGRID) [PMID 33961781]; TUBA3C (BioGRID) [PMID 27432908]; TUBA3D (BioGRID) [PMID 27432908]; VAMP7 (BioGRID) [PMID 33112705]; VCP (BioGRID) [PMID 23383273, 28675297]; VSIG8 (IntAct/BioGRID) [PMID 28514442]; VTI1B (BioGRID) [PMID 33112705]; YIF1A (IntAct/BioGRID) [PMID 32296183].